Factor: CST6 (Cst6p)
Species: Saccharomyces cerevisiae
Database: ChIP-Atlas target genes
Method: ChIP-seq peaks within 1 kb of the transcription start site, averaged over public experiments; at most 1,000 genes are listed

Genes ranked by mean peak score (166):
YLR162W, YLR161W, YLR159W, YLR156W, RRT15, GID8, GAT2, YPR063C, ROX1, SKS1, RMI1, PYC1, NCE103, IDH1, YNR077C, HAP4, TIM23, ACC1, YFL068W, YER190C-B, YHR218W, YBL111C, YML133C, YHL049C, YER189W,
APT2, UTR5, MTC7, HYP2, ANP1, ISU1, GIP3, YPR202W, YFL064C, MTR2, FAT3, YAP6, SWM1, RPS3, YRF1-8, YRF1-5, YRF1-1, YGL007C-A, PMA1, YBL044W, ECM13, COR1, YRF1-7, YRF1-6, YRF1-3,
PHD1, YLR159C-A, YLR157C-C, YLR156C-A, YLR154C-H, YOL103W-A, YPR158W-A, YOR142W-A, YMR051C, YML045W-A, YGR161C-C, YGR038C-A, YER159C-A, YDR316W-A, YDR098C-A, YBR012W-A, YLR256W-A, YPR158C-C, YPL257W-A, YML040W, YLR227W-A, YLR157C-A, YJR026W, YER137C-A, YDR365W-A,
YDR261C-C, MDJ1, HSP12, YLR462W, YEL075C, YRF1-4, YHL050C, YFL066C, YEL077C, YER160C, YPR158C-D, YFL067W, YGR161C-D, YBR012W-B, YGR027W-A, YJR146W, RPS4A, HMS2, YJR028W, YPR137C-B, YLR227W-B, YLR108C, AHP1, YPL257W-B, YLR157C-B,
YJR027W, YER138C, YOL166W-A, YGR038C-B, YDR098C-B, YPR158W-B, YMR050C, YLR035C-A, YPR137C-A, YAR010C, YOR142W-B, YDR261C-D, YNL054W-A, YDR365W-B, YOR302W, CPA1, YLR154C-G, YOL103W-B, YML039W, YHR214C-C, YHR214C-B, YCR108C, YHR219W, YML045W, YDR316W-B,
YAR009C, YPR203W, YFL065C, ESF1, YPR204W, YJR029W, YGR027W-B, YLL066C, YFR057W, YOR316C-A, FAA1, SPO24, YFL051C, TEF2, TEF1, YLL067C, YER138W-A, NDJ1, GCD6, NCA3, ASF1, TAR1, COT1, YKR041W, UTH1,
FAS1, YNL054W-B, ALD6, LEU2, PRM7, BSC1, YBL113C, YBL112C, YLL066W-B, SPO20, SIR4, ADK1, MUD1, YRF1-2, YLR464W, YEL076C-A
